# Bartter disease type 4b

Organism: Rattus norvegicus
Source: Rat Genome Database disease ontology annotations
Evidence codes: ISO sequence orthology

A Bartter disease that has material basis in simultaneous mutation in both the CLCNKA and CLCNKB genes.

Genes annotated directly (3):
- Clcnkb (chloride voltage-gated channel Kb): ISO from CTD; ISO from OMIM; ISO from ClinVar PMID:10831588
- Bsnd (barttin CLCNK type accessory subunit beta): ISO from ClinVar PMID:11734858
- Clcnka (chloride voltage-gated channel Ka): ISO from CTD; ISO from OMIM; ISO from ClinVar PMID:25741868

Identifier: DOID:0110146
Synonyms: BARTS4B; Bartter Syndrome, Infantile, with Sensorineural Deafness; Bartter Syndrome, Type 4B; Bartter syndrome, type 4b, digenic; BARTTER SYNDROME, TYPE 4B, NEONATAL, WITH SENSORINEURAL DEAFNESS; BARTTER SYNDROME, TYPE 4B, WITH SENSORINEURAL DEAFNESS
Parent terms: is a sensorineural hearing loss; is a Bartter disease
